Organism: Rattus norvegicus
Source: Rat Genome Database disease ontology annotations
Evidence codes: ISO sequence orthology

Genes annotated directly (1):
- Acta1 (actin, alpha 1, skeletal muscle): ISO from OMIM; ISO from ClinVar PMID:10508519

Disease: Scapulohumeroperoneal Myopathy
An autosomal dominant muscle disorder characterized by slowly progressive muscle weakness and atrophy affecting both proximal and distal muscles of the upper and lower limbs. (OMIM)
Identifier: DOID:9002252
Synonyms: PROGRESSIVE SCAPULOHUMEROPERONEAL DISTAL MYOPATHY; SHPM
Parent terms: is a muscular dystrophy
